# mmu-let-7b-3p

Organism: Mus musculus
Source: DIANA-TarBase v9

Targets supported by HITS-CLIP (533):
Cd164 Pias1 Tle4 Dst Pim3 Cops6 Hsd17b4 Epc1 Vps11 Zbtb18 Bach2 Mmp15 Sec62 Atp6ap1 Vps13d Cdc42 Oga Tspan31 Rap2c C1galt1c1 Hsp90ab1 Ugcg Itgb1 Cdk16 Megf8
Son Cd2ap Rnf141 Ppil4 Ndufa5 Rnf149 Scube2 Prkacb Rgn Svil Kpnb1 Rxrb Nfat5 Dym Slc20a2 Slc12a4 Acox1 Prpf8 Scyl3 Fbxw11 Cic Lipa Pals2 Ddx54 Itsn2
Nabp1 Cbx5 Slk Hnrnpab Tpcn2 Paqr9 Mrps27 Cox10 Gbp8 Casq2 Nras Hnrnpu Scarb2 Rnf38 Afg2a Pspc1 Tubb4b Frmd8 Cap1 Apbb1 Tmem101 Fam135a Cnot6 Slc38a4 Palld
Snx5 Rmnd5a Itm2b Fmc1 Rbm47 Pcdh7 Ggnbp2 Abcb11 Aamp Gprin3 Aqp1 Adig Bptf Frmd4b Asah1 Psmd4 Pfkfb3 Ammecr1l Alkbh3 Vwa8 Prkd3 Phf14 Dennd4c Stk4 Kif1b
Atxn3 Dstn Zfhx3 Hycc2 Alas2 Akap13 Calcrl Msl2 Tbck Topors Tor1aip1 Kctd15 Srp19 Rbm25 Smarca2 Pan3 Stag2 Atp5f1b Cdkl5 Srsf2 Lnpep Cct7 Tcp11l2 Hmg20a Serpina11
Tmem230 Nrros Canx Dag1 Lsm14a Epb41l3 Usf3 Ghitm Hsd3b5 Lrpprc Srsf11 Pign Nrp2 Fasn Abhd13 Ddx46 Apc Ap2b1 Me1 Ube2w Rbbp7 Itpripl2 Cav2 Ccnt2 Usp48
Ddx3x Pdhx Myo5a Chd7 Hps5 Fam219a Kdm3a Hipk1 Zbtb20 Mosmo Fut8 Ube3a Tmpo Pah Sh3kbp1 G2e3 Pi4kb Corin Rab14 Pip4p2 Ubfd1 Sema4g Zhx1 Cpt2 Abhd17c
Hacl1 Rab10 Mapkapk2 Fcer1g Plcxd2 Dpyd Bicral Ndel1 Rnd3 Cps1 Dagla Fnip2 Git2 Bphl Gigyf2 Clasp2 Mbtd1 Gm49368 Kif2a Slain2 mt-Co1 Gpr107 Nab1 B4galnt1 Hipk3
Fhip2a Rap2a Pnpla2 Chuk Ppp1r12a Ttc13 Sbno1 Ipo7 Hnrnpl Appbp2 Pim1 Trp53inp1 Lonrf1 Glul Luc7l2 Golga2 Macf1 Ubqln1 Opa1 Ptpra Cnksr3 Tsc22d1 Dip2b Tuba8 Slc5a3
Evi2 Rbms1 Pnn Ubr4 Slmap Gsk3b Znfx1 Rreb1 Vim Lmo7 Scaf8 Xpo7 Zkscan6 Hif1an Heg1 Dock10 Shtn1 Fubp1 Casd1 Styxl2 Rab2a Ago3 Rchy1 Stau1 Orc5
Inpp4a Mxi1 Usp31 Flna Snx13 Tob1 Trpm7 Lmbrd2 Rc3h2 Ddx20 Polr2a Septin8 Snx27 Mcm4 Rhoq Fnbp1l Wdr33 Wdr81 Rint1 Tmem168 Ndfip1 Hspg2 Abca1 Chd1 Epas1
Kif5b Ttc39c Ppp4c Ptcd3 Ahsa2 Tut4 Epc2 Pdpk1 Slc39a9 Rnf139 Zfp664 Slc38a2 Larp4b Ankfy1 Tbl1xr1 Pparg Mapk1 Itga5 Tgfbr1 Msn Gars1 Ptcd2 Gdf15 Tpp2 Elovl2
Yap1 Zfp654 Nkap Arid1a Lmnb2 Rev3l Slc25a13 Lurap1l Dbt Ep400 Pdk4 Tmem123 Nipa2 Slc40a1 Mtmr3 Ganab Copa Eci1 Churc1 Calm2 Trim8 Birc6 Cd163 Hnrnpk Pex2
Yy1 Ddx3y Ndufb6 Pdcd6 Bcl2l11 Arid5b Tnrc6b Nppa Neb Nup153 Mtrex Ppp3cb Adissp Specc1 Rab8b Trmt13 Ube2g1 Mpdz Foxo3 Ppm1b Nucks1 F10 Wac Pik3c2a Dcaf7
Klhl13 Fam43a Fgf1 Tbc1d9b Otud1 Acsm5 Gapvd1 Zfx Mat2b Smchd1 Ankrd11 Ttn Agtpbp1 Cmya5 Wdr37 Smpd1 Marcks Tmem170b Rad21 Aox1 Rnf185 Cxcl12 Parp4 Tmem164 Setd5
Trp53inp2 Krt8 Impdh1 Strip1 Ubr5 Prkag2 Klf6 Spin1 Dnm1l Wwp1 Gnpat Rassf8 Srcap Rapgef5 Scaper Zdhhc21 Hmgcr Dcaf10 Zcchc2 Herc1 Pdha1 Hspa5 Ivns1abp Mbnl1 Vapa
Ppp1cb Eif4a2 Rab1a Cldn1 Cul4b Rc3h1 Stx7 Dctpp1 Fars2 Lrp1 Ist1 Nvl App Scp2 Sppl2a Ensa Cert1 Dnajb1 Ndufa9 Taf1 Ddx17 Srpk2 Cog3 Dcun1d4 Phip
Snrnp200 Agps Ndufc1 Atxn1l Mylk4 Echs1 Prkar2a Ahsg Mrpl28 AU040320 Wdr45 Dgkz Rap1b Ppip5k2 Fyn Slc33a2 Ipo8 Rbm26 Psmd11 Gm20547 Pten Pds5b Lpcat3 Syncrip Hook3
Atp6v1b2 Rest Usp2 Hectd1 Letm1 Sptb Cp Zc3h13 Nceh1 Ireb2 Zbtb7a Pcgf3 Qser1 B4galt6 Ctsh Lpgat1 Fn1 Vamp3 Add1 Naa25 Trio Pkd1 Skil Mark3 Pou2f1
Ppp3ca Psme4 Xrcc6 Tet2 Tmem128 Ncoa2 Zdhhc20 Kdm7a G6pc1 2310022A10Rik Ppp2ca Spg21 U2surp Cap2 Klf13 Stx12 Brwd3 Rps6kb1 Selenot Zfp644 Lnpk Ttc4 Sars1 Gcsh Saal1
Pde7a Pum1 Ptpn9 Nr3c1 Dennd5a Clpb Slc41a2 Ankrd17 Kmt2d Sub1 Adcy7 Scamp1 Ctnnal1 Igf1 Atl2 Aff4 Azin1 Mtarc1 Lrp6 Zcchc24 Helz2 Gatad2b Nudt12 Nod1 Ccdc47
Smoc1 Mpdu1 Ell2 Slc8a1 Marchf6 Dnaja1 Mpeg1 Yod1
